Organism: Mus musculus
Source: Alliance of Genome Resources disease annotations
Evidence codes: IEA electronic annotation

Associated genes (8):
- Stx3 (syntaxin 3): implicated via orthology, IEA based on STX3 (Hsa)
- Myo1a (myosin IA): implicated via orthology, IEA based on MYO1A (Hsa)
- Wnt2b (wingless-type MMTV integration siteWNT): implicated via orthology, IEA based on WNT2B (Hsa)
- Grwd1 (glutamate-rich WD repeat containing 1): implicated via orthology, IEA based on GRWD1 (Hsa), grwd1 (Dre)
- Mon1a (MON1 homolog A, secretory traffciking associated): implicated via orthology, IEA based on mon1a (Dre)
- Acsl5 (acyl-CoA synthetase long-chain family member 5): implicated via orthology, IEA based on ACSL5 (Hsa)
- Plvap (plasmalemma vesicle associated protein): implicated via orthology, IEA based on PLVAP (Hsa)
- Percc1 (proline and glutamate rich with coiled coil 1): implicated via orthology, IEA based on PERCC1 (Hsa)

Further genes annotated to more specific terms (11):
- Cdc42 (cell division cycle 42)
- Dgat1 (diacylglycerol O-acyltransferase 1)
- Epcam (epithelial cell adhesion molecule)
- Gucy2c (guanylate cyclase 2c)
- Myo5a (myosin VA)
- Myo5b (myosin VB)
- Myo5c (myosin VC)
- Neurog3 (neurogenin 3)
- Slc26a3 (solute carrier family 26, member 3)
- Slc9a3 (solute carrier family 9 (sodium/hydrogen exchanger), member 3)
- Spint2 (serine protease inhibitor, Kunitz type 2)

Disease: congenital diarrhea
A diarrhea that is characterized by frequent loose or liquid bowel movements where the disease is present from birth.
Identifier: DOID:0060774
Parent terms: is a physical disorder; is a diarrhea
Child terms with annotated genes: congenital secretory chloride diarrhea 1 (1); microvillus inclusion disease (4); congenital diarrhea 5 with tufting enteropathy (1); congenital secretory sodium diarrhea 8 (1); congenital diarrhea 7 with exudative enteropathy (1); congenital malabsorptive diarrhea 4 (1); congenital diarrhea 6 (1); congenital secretory sodium diarrhea 3 (1)
